Set: Attention deficit hyperactivity disorder
Species: Homo sapiens
Database: Enrichr library PheWeb 2019
Set type: genes mapped to variants associated with a trait
Resource: http://pheweb.sph.umich.edu/

Genes (18):
- SVEP1 (sushi, von Willebrand factor type A, EGF and pentraxin domain containing 1)
- CTNND2 (catenin delta 2)
- KLHL4 (kelch like family member 4)
- FSTL1 (follistatin like 1)
- PPP6R2 (protein phosphatase 6 regulatory subunit 2)
- RBM47 (RNA binding motif protein 47)
- ACSM5 (acyl-CoA synthetase medium chain family member 5)
- DRD1 (dopamine receptor D1)
- NDUFB4 (NADH:ubiquinone oxidoreductase subunit B4)
- UNC13A (unc-13 homolog A)
- OLFM4 (olfactomedin 4)
- WDR70 (WD repeat domain 70)
- CPXCR1 (CPX chromosome region candidate 1)
- PIEZO2 (piezo type mechanosensitive ion channel component 2)
- DNAH3 (dynein axonemal heavy chain 3)
- BCAT1 (branched chain amino acid transaminase 1)
- GRM7 (glutamate metabotropic receptor 7)
- NRP2 (neuropilin 2)
